Experiment (factor, PMID, method, cell type, species): TP53 18474530 CHIPCHIP U2OS HUMAN
Species: Homo sapiens
Database: ChEA3, literature ChIP-seq library
Content: genes bound by the factor in one published ChIP-seq study

Putative targets (778):
ABCA12, ABCA13, ABRA, ACBD5, ACER2, ACKR2, ACKR3, ACTA2, ACTL7B, ACTN1, ADAM30, ADAMTS20, ADAMTSL1, ADCY9, ADGRB2, ADGRB3, ADGRF2P, ADORA2B, ADRA1D, ADRB1, ADRB2, AEN, AFF3, AGAP1, AHSP,
AIG1, AJAP1, AKAP6, AKR1B10, ALCAM, ALDH1A1, ALDH3A1, ALK, ALLC, ALOX5, AMIGO2, AMOTL1, ANK3, ANKH, ANKRD10, ANKRD17, ANKRD2, ANKRD7, ANXA2, AP1S3, API5, APLNR, ARHGAP15, ARHGAP25, ARHGAP30,
ARID5B, ARL17A, ARRDC3, ARSJ, ASAP1, ASB1, ASCC3, ASPA, ATG4A, ATP1B1, ATP6V0A4, ATXN3, AUTS2, AVPR1A, AXL, BAIAP2L1, BAX, BBC3, BBS12, BCAS2, BCL11B, BHLHE40, BICD1, BIRC8, BLOC1S2,
BMP2, BMP7, BMP8A, BMPER, BNC2, BORCS5, BPESC1, BPGM, BTBD10, BTG1, BTG2, BTG3, BTG4, C1GALT1, C1QBP, C1QL2, C4B, CACNA1C, CALD1, CALR, CAMK2G, CAPN2, CASKIN1, CASZ1, CAVIN2,
CBLN1, CCBE1, CCDC121, CCDC60, CCL28, CCM2, CCN6, CCND1, CCND2, CCNG2, CCNK, CCR7, CD109, CD180, CD200, CD36, CD83, CD86, CD96, CDC14A, CDC42EP3, CDC50A, CDH11, CDH13, CDH17,
CDH18, CDH8, CDKN1A, CELA3A, CELF2, CENPE, CEP112, CEP170, CEP170P1, CEP83, CHAC2, CHCHD2P9, CHD2, CHD9, CHL1, CHMP3, CHN2, CHST9, CITED2, CKM, CLDN1, CLDN23, CLIC6, CLRN3, CMTM7,
COBL, COBLL1, COL1A1, COL6A3, COX4I2, COX7A2P2, CPA2, CPEB2, CPEB4, CPN2, CRYGS, CSF1R, CSF2, CSMD1, CTBP2, CTXN3, CXCR4, CYP26A1, CYP26B1, CYP2C9, CYP3A4, CYP3A7, CYP4F2, CYP4F3, CYP51A1,
CYRIA, CYTH1, DAB1, DAPK1, DBNDD1, DCP1B, DCP2, DCSTAMP, DCT, DCUN1D3, DDB2, DDHD1, DDIT4, DENND2D, DERL3, DGKE, DHRS2, DHRS3, DHRS7, DIO2, DKK1, DKK2, DLGAP2, DLL1, DMAP1,
DMTN, DNAH5, DNAJB2, DNM3, DPH6, DPYSL2, DRD2, DRD5P1, DSE, DTWD1, DUX4L8, DYNLT1, DYRK3, E2F7, EDA2R, EDDM3A, EDN2, EEF2KMT, EFNA5, EHF, EID1, ELAVL2, EMC2, ENC1, ENPP7,
EPAS1, EPHA2, EPHA3, EPHA4, EPHA5, EPHB2, EPSTI1, ERCC4, ETNPPL, ETV3, EVC, EVX2, EXOC2, EYA2, F2R, FABP5, FADS2, FAH, FAM13C, FAM20A, FAM20B, FAM3A, FAM91A1, FASTKD3, FAT2,
FAT3, FBLN1, FBXO22, FCAMR, FCHO2, FDXR, FGF2, FGFR2, FHL2, FIGN, FNDC1, FOSL2, FOXB1, FOXF1, FOXL1, FOXN3, FOXP1, FRMD6, FRMPD2, FRS3, FRY, FRYL, FSIP1, FST, FTHL17,
FZD1, FZD8, GADD45A, GALC, GALNT17, GALNT5, GARIN4, GCNT2, GCNT3, GCOM1, GDNF, GLI3, GMNN, GMPR, GNAI1, GNAI3, GNPDA1, GNRH1, GOLGB1, GOLIM4, GPC3, GPC6, GPR12, GPR26, GPR87,
GRHL3, GRIA1, GRID2, GRIK2, GSG1, GSTZ1, GTSCR1, GUCA1C, HAAO, HACD2, HAO2, HCRTR2, HDAC9, HES2, HGF, HHAT, HNRNPLL, HNRNPUL1, HP1BP3, HPSE2, HS6ST2, HSBP1, HSD17B7P2, HSPA4, HSPA4L,
HSPB3, HTRA1, ICA1, ICOS, ID2, ID3, IER5, IFNG, IFT74, IGFBP5, IGFBP7, IGFL2, IL19, IL1B, IL21R, IL7, IL9R, INCENP, INPP5B, INSIG2, INTS6L, IP6K2, IRAG2, IRF2BP2, IRX1,
ITFG1, ITGA6, ITM2A, ITPRID1, JAG1, JCAD, JPH1, KALRN, KBTBD12, KCNC2, KCNH5, KCNH8, KCNJ8, KCNK1, KCNK18, KCNK9, KCNMA1, KCNN3, KCNN4, KCNQ3, KCTD16, KDM4A, KDM5C, KHDRBS3, KIAA0040,
KIF2A, KITLG, KLF3, KLF5, KPNA1, KRT17, KRT80, KRTAP19-1, KYNU, LALBA, LAMA1, LAMA2, LAMP1, LAPTM5, LBX1, LCAT, LIFR, LINGO2, LIPG, LOXHD1, LRATD1, LRATD2, LRCH1, LRIG3, LRP12,
LRRC18, LRRC7, LRRIQ3, LTBP1, LUC7L2, LZTS1, MAD1L1, MAMDC2, MANBA, MAP2K6, MAP3K1, MAP3K12, MAP4K4, MAP6D1, MAPK10, MAPK4, MAPK9, MBL2, MBTPS1, MDM2, MDM4, ME3, MECOM, METAP1, MEX3B,
MGAT3, MGAT5, MICA, MICAL2, MLKL, MMP2, MOB3C, MOCS2, MPP7, MPPED2, MRGPRE, MRPL27, MRPS23, MRPS28, MSGN1, MTA2, MTAP, MTERF1, MTHFD1L, MTNR1B, MUC19, MYC, MYH13, MYO3B, NAB2,
NANOS1, NAPG, NBN, NCOA1, NDST4, NDUFB9, NDUFS6, NECTIN1, NEFL, NEGR1, NEUROD6, NF2, NGF, NHLRC1, NHS, NID1, NIPAL3, NLGN1, NNMT, NOD1, NOM1, NOS1AP, NOTCH1, NPFFR2, NPL,
NR3C1, NRP1, NRP2, NSF, NT5DC4, NTN1, NTRK2, NTSR2, NUAK1, NUAK2, NUCKS1, NXNL1, OC90, OCIAD1, OGFOD2, OR52K3P, ORM1, OSBPL3, OSBPL9, OSR1, OTOP1, P2RY6, P3H2, PABIR1, PALMD,
PANK2, PAPOLA, PARD3B, PARD6B, PAX5, PAX9, PCDH7, PCNA, PCNX1, PCNX2, PCP4, PCSK2, PCSK9, PDGFC, PDLIM3, PDP1, PER2, PEX5L, PGRMC2, PHF14, PHYHIPL, PIK3R3, PIP5K1B, PISD, PIWIL4,
PJA2, PLAAT1, PLAAT4, PLAC8, PLB1, PLD5, PLEK, PLK2, PLK3, PLPP1, PLPP4, PLXNA2, PLXNB1, PNLIPRP2, POLH, POLR1F, PON3, POPDC2, POSTN, PPFIBP1, PPM1D, PPP1R2C, PPP1R3C, PPP4R3A, PRB4,
PRDM1, PRIM2, PRKCE, PRPF40A, PRSS12, PSAT1, PSD3, PSEN2, PSG1, PSG11, PSG5, PSG8, PSMB1, PSMD3, PSTPIP2, PTGFRN, PTP4A1, PTPN11, PTPN14, PTPRM, PTPRU, PYHIN1, QKI, RAB22A, RAB3A,
RAB3GAP2, RAD51C, RANBP3L, RAP2B, RAPGEF2, RASL11B, RBM12B, RBM14, RBMS1, RCC2, REEP4, REV3L, REXO1L1P, REXO1L5P, REXO1L6P, RFX7, RGMA, RGS16, RGS6, RHEB, RHOC, RNASE7, RNF133, RNF152, RNF182,
RNF185, RORA, RPS17, RPS19, RPS27L, RPS4X, RRAD, RRM2B, RTL5, RTN4, RUNX1, RUNX3, RYBP, RYR3, S100A10, S100A2, SACK1C, SARS1, SCAF11, SCAMP1, SCGB1A1, SCN2A, SDC4, SDCCAG8, SEC16B,
SELENON, SEMA3A, SEMA3C, SEMA3E, SEMA6A, SERTAD2, SFMBT2, SFSWAP, SGIP1, SGPP1, SH2D4B, SLC10A2, SLC10A7, SLC12A7, SLC15A1, SLC2A1, SLC2A12, SLC2A13, SLC30A1, SLC38A6, SLC39A14, SLC44A3, SLC6A11, SLFNL1, SMAD5,
SMARCA1, SNORD53, SNORD58B, SNTB1, SNX16, SNX19, SNX5, SNX7, SOD3, SORCS3, SOWAHB, SOX1, SPANXN2, SPATA18, SPR, SPTAN1, SRGAP1, SRP14, SRSF3, SRSF5, SSR1, ST3GAL5, ST6GAL2, ST6GALNAC5, STARD4,
STEAP3, SUMO4, SUSD6, SYT16, SYT8, TAB2, TAC3, TANC2, TBK1, TBPL2, TBX18, TBX2, TCERG1L, TCF12, TCHH, TCP11L1, TEAD1, TES, TET2, TEX13A, TGFA, TGFBI, TGS1, THBS2, THNSL1,
THOC3, THRB, THSD4, THSD7B, TLE1, TLK1, TLL1, TLR3, TM7SF3, TMED5, TMEFF2, TMEM132C, TMEM182, TMEM183A, TMEM45B, TMEM64, TMPRSS11F, TMSB4XP8, TNFRSF10B, TNFSF10, TNR, TOB1, TP53INP1, TP53TG1, TPK1,
TPO, TPRG1, TPTE, TRAM2, TRIAP1, TRIM22, TRIM29, TRIM36, TRIM42, TRIM55, TRIM66, TRIP10, TRPV4, TSN, TSPAN11, TSPAN12, TSPAN14, TTC12, TUBB6, UBE2E3, UBE2G2, UGT2B7, UNC5D, UPP2, USP15,
VPS41, VWC2, VWCE, WDR43, WNT7A, WT1, WWC1, XPR1, XYLT1, YBX3, YTHDC2, ZBED5, ZC3H7A, ZCCHC2, ZFAND5, ZFHX3, ZFP64, ZMAT3, ZMAT4, ZMIZ2, ZNF219, ZNF236, ZNF337, ZNF397, ZNF516,
ZNF608, ZNF658B, ZPLD1
